Glutamine--fructose-6-phosphate transaminase family (GFPT)
Homo sapiens, HGNC gene groups

The key enzyme in the de novo production of UDP-GlcNAc through the hexosamine biosynthesis pathway is glutamine--fructose-6-phosphate amidotransferase (GFPT). GFPT is present in all cellular organisms, including prokaryotes and eukaryotes, underscoring the importance of this enzyme and the HBP for normal cell function. The two mammalian paralogs, GFPT1 and GFPT2, share 75–80% amino acid sequence identity. GFPT1 is found more ubiquitously, whereas GFPT2 seems to have higher expression in tissues of the central nervous system. GFPT comprises an N-terminal 27 kDa glutaminase domain that catalyzes the hydrolysis of glutamine to glutamate and ammonia. The C-terminus harbors the 40 kDa isomerase domains that use ammonia to convert fructose-6-P (a glycolytic intermediate) to glucosamine-6-phosphate (GlcN-6-P). This reaction is the rate-limiting step of the de novo synthesis of hexosamines. References: PMID:37107691.

Identifier: HGNC group 3519
Parent terms: subgroup of Transaminases

Members (2):
- GFPT1 (glutamine--fructose-6-phosphate transaminase 1)
- GFPT2 (glutamine--fructose-6-phosphate transaminase 2)
